Gene set: lipid modification (GO:0030258)
Species: Caenorhabditis elegans
Database: WormEnrichr library GO Biological Process GeneRIF
Set type: genes linked to the term through PubMed papers that mention both

Genes (9):
- fat-2 (Delta(12) fatty acid desaturase fat-2;Fatty acid desaturase)
- erm-1 (Moesin/ezrin/radixin homolog 1)
- hif-1 (Hypoxia-inducible factor 1;PAS domain-containing protein)
- rab-3 (Ras-related protein Rab-3)
- age-1 (Phosphatidylinositol 3-kinase age-1)
- pigv-1 (GPI mannosyltransferase pigv-1)
- rep-1 (Rab proteins geranylgeranyltransferase component A 1)
- nduf-7 (putative NADH dehydrogenase)
- nhr-25 (Nuclear hormone receptor family member nhr-25)
